Compound: umeclidinium
Species: Homo sapiens
Database: DrugCentral

Targets (5):
- CHRM4 (cholinergic receptor muscarinic 4): antagonist; pKi 10.3; gpcr
- CHRM2 (cholinergic receptor muscarinic 2): pKi 9.824; gpcr
- CHRM5 (cholinergic receptor muscarinic 5): antagonist; pKi 9.9; gpcr
- CHRM3 (cholinergic receptor muscarinic 3): antagonist; mechanism of action; pKi 10.222; gpcr
- CHRM1 (cholinergic receptor muscarinic 1): pKi 9.796; gpcr
